Organism: Homo sapiens
Source: Probes & Drugs

Targets (4):
- HTR1A (5-hydroxytryptamine receptor 1A): biochemical pActivity 7.0
- SLC6A2 (solute carrier family 6 member 2): cellular pActivity 5.61
- SLC6A3 (solute carrier family 6 member 3): cellular pActivity 5.37
- SLC6A4 (solute carrier family 6 member 4): cellular pActivity 5.72

Compound: PD180658
